# PMC11702715-media-1.pdf-10-NKL_Temra_GLIS2

Organism: Homo sapiens
Source: Harmonizome dataset Rummagene Transcription Factor Associations 2026
Set type: transcription factor
Association: gene-transcription factor associations from automated text-mining of biomedical literature
Measurement: association by text-mining

Genes (15):
- KLRC2 (killer cell lectin like receptor C2)
- B3GAT1 (beta-1,3-glucuronyltransferase 1)
- FCRL6 (Fc receptor like 6)
- KLRB1 (killer cell lectin like receptor B1)
- NKG7 (natural killer cell granule protein 7)
- NCAM1 (neural cell adhesion molecule 1)
- GNLY (granulysin)
- S1PR5 (sphingosine-1-phosphate receptor 5)
- KLRC1 (killer cell lectin like receptor C1)
- KIR2DL4 (killer cell immunoglobulin like receptor, two Ig domains and long cytoplasmic tail 4)
- KLRG1 (killer cell lectin like receptor G1)
- ZEB2 (zinc finger E-box binding homeobox 2)
- KLRD1 (killer cell lectin like receptor D1)
- ADGRG1 (adhesion G protein-coupled receptor G1)
- PRF1 (perforin 1)

Study: PMC11702715
